stage, ovarian epithelial cancer
Homo sapiens, DisGeNET, all sources

UMLS: C0280220
Class: Neoplastic Process

Score below 0.1, mostly text-mined (65):
- MUC16 (mucin 16, cell surface associated)
- TP53 (tumor protein p53)
- BRCA1 (BRCA1 DNA repair associated)
- BRCA2 (BRCA2 DNA repair associated)
- CXCL8 (C-X-C motif chemokine ligand 8)
- VEGFA (vascular endothelial growth factor A)
- PARP1 (poly(ADP-ribose) polymerase 1)
- AMH (anti-Mullerian hormone)
- CHEK1 (checkpoint kinase 1)
- ABCC2 (ATP binding cassette subfamily C member 2)
- COL11A2 (collagen type XI alpha 2 chain)
- CUX1 (cut like homeobox 1)
- ERBB3 (erb-b2 receptor tyrosine kinase 3)
- ERCC4 (ERCC excision repair 4, endonuclease catalytic subunit)
- ESRRA (estrogen related receptor alpha)
- ETS1 (ETS proto-oncogene 1, transcription factor)
- GSTM1 (glutathione S-transferase mu 1)
- HCLS1 (hematopoietic cell-specific Lyn substrate 1)
- HIC1 (HIC ZBTB transcriptional repressor 1)
- HPR (haptoglobin-related protein)
- IGFBP2 (insulin like growth factor binding protein 2)
- IGFBP3 (insulin like growth factor binding protein 3)
- IL2RB (interleukin 2 receptor subunit beta)
- IL6 (interleukin 6)
- CXCR1 (C-X-C motif chemokine receptor 1)
- CXCR2 (C-X-C motif chemokine receptor 2)
- MDM2 (MDM2 proto-oncogene)
- MEIS1 (Meis homeobox 1)
- MKI67 (marker of proliferation Ki-67)
- MPO (myeloperoxidase)
- ABCB1 (ATP binding cassette subfamily B member 1)
- PIK3CA (phosphatidylinositol-4,5-bisphosphate 3-kinase catalytic subunit alpha)
- PLA2G1B (phospholipase A2 group IB)
- KLK6 (kallikrein related peptidase 6)
- KLK10 (kallikrein related peptidase 10)
- S100A4 (S100 calcium binding protein A4)
- S100A6 (S100 calcium binding protein A6)
- CCL18 (C-C motif chemokine ligand 18)
- SMARCE1 (SWI/SNF related BAF chromatin remodeling complex subunit E1)
- SPARC (secreted protein acidic and cysteine rich)
- TCF3 (transcription factor 3)
- TIMP2 (TIMP metallopeptidase inhibitor 2)
- TNFRSF1A (TNF receptor superfamily member 1A)
- TNFRSF1B (TNF receptor superfamily member 1B)
- TTR (transthyretin)
- TWIST1 (twist family bHLH transcription factor 1)
- YWHAZ (tyrosine 3-monooxygenase/tryptophan 5-monooxygenase activation protein zeta)
- ZIC1 (Zic family zinc finger 1)
- KHSRP (KH-type splicing regulatory protein)
- PER2 (period circadian regulator 2)
- AURKB (aurora kinase B)
- ABCG2 (ATP binding cassette subfamily G member 2 (JR blood group))
- SOX30 (SRY-box transcription factor 30)
- PSIP1 (PC4 and SRSF1 interacting protein 1)
- KLK5 (kallikrein related peptidase 5)
- KLK13 (kallikrein related peptidase 13)
- SIGLEC7 (sialic acid binding Ig like lectin 7)
- CDK12 (cyclin dependent kinase 12)
- MIB1 (MIB E3 ubiquitin protein ligase 1)
- TMPRSS3 (transmembrane serine protease 3)
- ZIC4 (Zic family zinc finger 4)
- KAT8 (lysine acetyltransferase 8)
- PLB1 (phospholipase B1)
- MIRLET7I (microRNA let-7i)
- MIR20A (microRNA 20a)
